# Brain - Cortex Male 60-69

Organism: Homo sapiens
Source: Enrichr library GTEx Tissues V8 2023
Set type: genes expressed above or below average in a tissue or tissue sample
Resource: https://gtexportal.org/home/

Up-regulated or higher (100):
LINGO1, ADGRB1, R3HDM1, MPPED1, KIF5A, RTP1, SNPH, CACNG7, VSTM2L, CCK, ANKRD24, CTNNA2, SLC6A17, CUX2, SYN1, ELFN2, FBXO41, HSD11B1L, OLFM1, DBNDD1, CABP1, KCNH5, GRIN1, PLEKHM2, PACSIN1,
RLBP1, EIF4E1B, MCF2L2, NCALD, MAST3, DOC2A, CLEC2L, SHC3, CAMK2A, DPF1, KIF1A, RAPGEF4, ITPKA, RPH3A, APC2, KCNJ4, CASKIN1, MCHR2, STX1A, FSD1, MGAT5B, HECW1, ABHD8, PRKAR1B, FXYD7,
NRGN, CIT, UNC5A, TESPA1, RHBDL3, BRINP2, RNF208, LHX2, KCNAB2, KCNH3, KCNS1, OPRD1, PTPRT, TBR1, DAGLA, LYNX1, GALNT8, KCNIP3, CAMK1G, MAP1A, PDXP, PNMA6A, ADGRA1, COL26A1, PHF24,
SNX32, LRFN2, LCN15, BHLHA9, RIMS3, GABBR2, ADGRB2, FAM163B, ATCAY, BRSK1, C2CD4C, CHRM1, CHD5, SOHLH1, HAPLN4, CSMD1, CBLN2, PNMA3, SNCB, SPRN, NPM2, NAGPA, ZDHHC22, NANOS3, PI4KA
